Gene list: C17orf71
Species: Homo sapiens
Database: Enrichr library BioPlex 2017
Set type: proteins that physically interact with the named protein or belong to its complex
Resource: http://bioplex.hms.harvard.edu/

Genes (20):
AZIN2, BBS7, CDC16, CRYL1, DNAJC7, DOCK5, EPHA1, F9, GATD1, HSP90AA4P, IARS2, IL17RA, LRRC49, LYPD4, NCAPH2, NICN1, P4HA2, THBS3, TKT, TPGS1
